PMC2075270__F1
Homo sapiens, Harmonizome dataset PFOCR Pathway Figure Associations 2024

Exercise improves phosphatidylinositol-3,4,5-trisphosphate responsiveness of atypical protein kinase C and interacts with insulin signalling to peptide elongation in human skeletal muscle (Pathway Figure Optical Character Recognition, )

Study: PMC2075270
Link: https://pfocr.wikipathways.org/figures/PMC2075270__F1.html
Set type: pathway
Association: protein-pathway associations extracted from figures in published literature
Measurement: association by literature curation

Genes (7):
EEF2 PI3 MTOR EEF2K TSC1 IRS1 INS
